Organism: Saccharomyces cerevisiae S288C
Source: Saccharomyces Genome Database phenotype annotations

Genes whose perturbation gives this phenotype (1):
- AFT1 (DNA-binding transcription factor AFT1): null, classical genetics PMID:23295455

Phenotype: chemical compound accumulation: decreased (iron(3+))
Parent terms: is a chemical compound accumulation: decreased
